# positive regulation of cilium assembly

Organism: Homo sapiens
Source: Harmonizome dataset GO Biological Process Annotations 2025
Set type: biological process
Association: gene-biological process associations from curated gene annotations
Measurement: association by literature curation

Any process that activates or increases the frequency, rate or extent of the formation of a cilium. (Gene Ontology, GO_0045724)

Genes (26):
- ZMYND10 (zinc finger MYND-type containing 10)
- CEP120 (centrosomal protein 120)
- IFT88 (intraflagellar transport 88)
- RAB3IP (RAB3A interacting protein)
- IFT20 (intraflagellar transport 20)
- GSK3B (glycogen synthase kinase 3 beta)
- KCTD17 (potassium channel tetramerization domain containing 17)
- SEPTIN7 (septin 7)
- SEPTIN9 (septin 9)
- SAXO1 (stabilizer of axonemal microtubules 1)
- WRAP73 (WD repeat containing, antisense to TP73)
- PPP1R35 (protein phosphatase 1 regulatory subunit 35)
- BBS4 (Bardet-Biedl syndrome 4)
- FUZ (fuzzy planar cell polarity protein)
- RAB11FIP3 (RAB11 family interacting protein 3)
- ASAP1 (ArfGAP with SH3 domain, ankyrin repeat and PH domain 1)
- CCDC88A (coiled-coil and HOOK domain protein 88A)
- ENTR1 (endosome associated trafficking regulator 1)
- HAP1 (huntingtin associated protein 1)
- MARK4 (microtubule affinity regulating kinase 4)
- ARHGAP35 (Rho GTPase activating protein 35)
- CROCC (ciliary rootlet coiled-coil, rootletin)
- TAPT1 (transmembrane anterior posterior transformation 1)
- CEP135 (centrosomal protein 135)
- SLC6A4 (solute carrier family 6 member 4)
- CCP110 (centriolar coiled-coil protein 110)

Link: http://amigo.geneontology.org/amigo/term/GO:0045724
